# cellular localization (GO:0051641)

Organism: Homo sapiens
Source: miEAA, GO Annotations indirect mature

microRNAs (38):
hsa-miR-106a-5p, hsa-miR-106b-5p, hsa-miR-155-5p, hsa-miR-17-5p, hsa-miR-1914-5p, hsa-miR-193b-3p, hsa-miR-20a-5p, hsa-miR-20b-5p, hsa-miR-218-5p, hsa-miR-2355-3p, hsa-miR-302a-3p, hsa-miR-302b-3p, hsa-miR-302c-3p, hsa-miR-302d-3p, hsa-miR-302e, hsa-miR-31-5p, hsa-miR-32-5p, hsa-miR-320a-3p, hsa-miR-372-3p, hsa-miR-373-3p, hsa-miR-499a-3p, hsa-miR-499b-3p, hsa-miR-519d-3p, hsa-miR-520a-3p, hsa-miR-520b-3p,
hsa-miR-520c-3p, hsa-miR-520d-3p, hsa-miR-520e-3p, hsa-miR-520f-3p, hsa-miR-526b-3p, hsa-miR-548az-5p, hsa-miR-548t-5p, hsa-miR-615-3p, hsa-miR-636, hsa-miR-676-3p, hsa-miR-92a-3p, hsa-miR-92b-3p, hsa-miR-93-5p
